Organism: Mus musculus
Source: Enrichr library Allen Brain Atlas
Set type: genes expressed above or below the brain average in a brain structure
Resource: http://www.brain-map.org/

Up-regulated or higher (301):
A2ml1, Abcd2, Abl1, Ccr10, Actr6, Acvr1c, Adam33, Adamts9, Adra1d, ADSS, Afap1l1, Aggf1, Aifm3, Aire, Akap6, Akap7, Akirin1, Alkbh8, Ankrd34c, Anxa11, Anxa9, Apba2, Apbb1, Arfgap3, Arhgef17,
Arhgef25, Arnt, Ascc1, Atf7, Atoh8, Atp1a1, Bhlhe40, Bmal1, Bmal2, Boc, Brd7, Brsk1, Btbd3, C17ORF59, C3ORF14, C7ORF25, Cables1, Cacna1s, Cacnb4, Casp7, Cav2, Ccdc22, Ccdc81, Ccdc86, Ccdc90b,
Cchcr1, Ccng1, Ccnt1, Cdc14b, Cdc26, Cdh12, Cdk15, Cdk16, Cep55, Chac1, Chmp6, Chrnd, Clk2, Cnpy4, Cntn3, Cpa5, Creb3l4, Crnkl1, Cry2, Cux2, Cyb561d1, Dab2ip, Dact2, Dcbld2, Dennd5b,
Hrh2, Disc1, Dnajc21, Dnase2b, Dnttip2, Dpep3, Dpp8, Drp2, Dusp9, Dut, Ecd, Eed, Efhd2, Efna1, Efna5, Hlf, Extl3, Eya4, Fam3c, Fam8a1, Fancg, Fbxl3, Ferry3, Fgd2, Fgr,
Flii, Flt3l, Foxd2, Foxo3, Gal3st1, Galntl5, Gas2l3, Gca, Gcc1, Gimap8, Gmpr2, Gpa33, Gpcpd1, Gpr158, Gpr20, Gpr21, Grpr, Gsc2, Habp4, Hcrt, Hdac7, Hddc3, Herpud1, Hesx1, Hr,
Hs6st3, Hsd11b1, Hsf2, Hspb7, Insig2, Insm2, Irx6, Jdp2, Kat14, Katnal1, Kcnh5, Kcnh7, Elk3, Kcnk2, Kcnt2, KIAA0101, KIAA1715, Klhl20, Lamb3, Larp1, Lasp1, Leng9, Llgl2, Lnx1, LOC100129361,
Lpcat3, Lrp1, Ly6e, Lysmd4, Macrod2, Mapk10, Mdp1, Mfap5, Mical1, Mical3, Mindy1, Mmadhc, Mocs2, MORC2, Mras, Mrm3, Mrps28, Mtpn, Mtus2, Myadml2, Myh13, Myl4, Myo9b, Nanos2, Ndfip2,
Nectin3, Neto2, Niban1, Nos3, Nudt14, Nxph2, Nyx, Ocrl, OR1I1, Or2b11, Or52h1, Pabpn1l, Pak5, Pamr1, Pax4, Pcdh7, Pcdha1, Pdgfa, Pdlim7, Per1, Phtf2, Pigk, Pik3r5, Pir, Pkdrej,
Pkmyt1, Pak1, Plcxd2, Polr1h, Polr3h, Pop4, Ppm1l, Ppt1, Ppwd1, Prkag1, Prpf39, Prr3, Psmc3, Ptn, Ptpn11, Qtman, Rad18, Rcan1, Rftn2, Rhbdf1, Rhbdl2, Rhobtb2, Rmnd5a, Rom1, Rora,
Rorb, Ros1, Rp9, Rxrg, Safb, Samd4b, Samd7, Sars2, Satb1, Satb2, Scn1b, Scnn1a, Septin1, Serpini2, Sfmbt1, Slc10a7, Slc30a4, Slc30a7, Slc5a1, Slc9a4, Slitrk5, Sntg1, Soat2, Sorcs1, Spag5,
Spire1, Ssr4, Stub1, Susd3, Synpo2l, Syt12, Sytl2, Tanc2, Tbcd, Tbck, Tbrg1, Tent2, Thbs4, Timm44, Timm8b, Tmem132d, Tmem215, Tmem33, Tmem86a, Tmpo, Tnnt3, Trpc4ap, Trpt1, Tslp, Tspan11,
Tspan17, Txndc15, Ucp1, Usp10, Usp44, Vmp1, Vps72, Vps8, Wdr33, Wnt10a, Yju2, Ypel3, Zbed3, Zc3h14, Zc3h6, Zfp281, Zfp598, Zfp830, Zfr2, Zic4, Zmat5, ZNF169, ZNF280B, ZNF790, ZNF91,
Zp1

Down-regulated or lower (300):
Cmklr2, Gabrp, Sparc, Noxo1, Tyr, Vash2, C11ORF94, Relb, Higd1a, Taf9b, Ppp2r2b, Pgm1, Entpd2, Fgfr1, Cyb561d2, Macrod1, Zcchc12, Tmx1, Vwce, Guca1a, Arl6, Spesp1, Odad4, Timp1, Eif4a3,
Pcbp3, Sdc4, Gfra1, Aspm, Frg1, Sfr1, Adcy7, Adora3, Carhsp1, Sell, Sox11, Snx22, Agtrap, Barhl1, Gch1, Lhx5, Tppp3, Coq7, Rbm27, Styxl1, Gpn3, Pcsk6, Palb2, Fads1, Mep1b,
Btd, Smpd2, Tapbpl, Armcx6, Hoxb13, Cacna1c, Aamp, Atp5pf, Atf3, Igfbp3, Gpx2, Ncam1, Cd320, Amigo2, Shisal1, Ctnnal1, Slc34a1, Cox4i2, Fbxw10, Arl9, Rhebl1, Padi2, Surf4, Fstl1, Sebox,
Nkiras2, Dppa4, Gpr139, C10ORF76, Krtdap, Zfp263, Tpo, Tsr2, Vat1l, Crabp2, Scand1, Kcnh8, Slc26a5, Tmub1, Tmem80, Slc4a9, Rftn1, Fcgrt, Lsm5, Uck1, Ldlr, Sms, Hcrtr1, Cdkl4, Arhgap36,
Ak8, Pcbd1, C16ORF52, Eml6, Tcl1, Impg2, Zfp423, Krcc1, D2hgdh, Rcbtb2, Ufc1, Mrpl32, S1pr2, Chd7, Tmem106c, Mlc1, Elmo3, Decr1, Tas2r142-ps5, C2ORF70, N4bp2, Rc3h1, Wbp4, Prmt2, Zng1,
Slc9a8, Il17rc, Mc4r, Get1, Ahcyl2, Cdh23, Frrs1, Art4, S100a16, Ccdc106, Nup93, Baiap3, Tmem176a, Aqp4, Syap1, Ncapg2, Sbno2, Cdc42bpg, Ppih, NAT6, Vps4b, Mageb1, Ric8b, Tmprss6, Zdhhc22,
Isoc1, Tjp3, Chad, Spint2, Elof1, Fign, Sgpp1, Hook3, Necab2, Nt5c3, Cd200r1, Nrg4, Ttk, Pttg1ip, Fam89b, Akna, Uso1, Slc5a3, Med8, Mettl21a, Fhl1, C20ORF141, Mogat2, Mapk12, Cmtm8,
Gabrg1, Clrn3, Pwwp3a, Snx20, Ung, Plaat3, Glra2, Micall2, Fastkd3, Klhl34, Adh7, C2ORF82, Pdgfd, Mapk3, Axin1, Cbln3, Reps1, Fcgr2b, Cdk1, P2ry10, Bambi, Pigt, Rasip1, Gemin4, Ms4a3,
Prkn, Cmbl, Tmem184b, Dpysl3, Gfus, Axl, Cd247, Cbx5, Zbtb49, Junb, Gpr171, Ctss, Inpp4b, Dnajc19, Slc5a2, Lvrn, Pofut2, Dcaf10, Nrp2, C1ql2, Vangl2, Mki67, Slc39a12, Ppp4c, Kcnj16,
Rassf1, Serpinf1, C15ORF26, Mycbpap, Srebf1, Nts, Lrp1b, Jarid2, Suv39h2, Mylk, Fibp, Txnip, Bet1, Abhd4, Dpysl5, Lmod2, Hopx, Kcne3, Ostc, Glb1l3, Mtss1, Adamts16, Cdkn2c, Slc6a4, Exosc3,
Aarsd1, Letmd1, Htr2b, Ccl24, Dlk1, Mia2, Sytl3, C8ORF37, Or6s1, Lrig1, Pkia, Gmps, Arrdc1, Stat3, Slamf7, Haus4, Dph2, Lhfpl3, Tcf7l1, Fzd8, Fabp12, Adamts2, Prdm9, FAM127A, Gnai3,
Zfr, Phospho2, Pknox1, Wbp2nl, Prdm14, Grk2, Masp2, Chaf1a, Polr2b, Adcy5, Ube3a, Dcn, Efemp2, Zbtb5, Rpl12, Fam76b, Bcs1l, Kcnq1, Sntb1, Hpse2, Tnip3, Grb10, Htr2c, Adgre5, Rec8

Set: Primary somatosensory area, barrel field, layer 5
